checkpoint clamp complex
Macaca mulatta, Gene Ontology annotations

Conserved heterotrimeric complex of PCNA-like proteins that is loaded onto DNA at sites of DNA damage.

Identifier: GO:0030896
Synonyms: CCC; Rad9-Hus1-Rad1 (9-1-1) clamp complex
Parent terms: is a nuclear protein-containing complex; part of condensed nuclear chromosome
Aspect: cellular component
Evidence codes: IBA biological aspect of ancestor; IEA electronic annotation

Genes annotated directly (4):
- RAD1 (RAD1 checkpoint DNA exonuclease): part of, IBA; IEA
- RAD9B (RAD9 checkpoint clamp component B): part of, IBA; IEA
- RAD9A (RAD9 checkpoint clamp component A): part of, IEA; IBA
- HUS1 (HUS1 checkpoint clamp component): part of, IEA
